Organism: Homo sapiens
Source: miEAA, NPInter mature

microRNAs (16):
hsa-miR-454-3p hsa-miR-500a-3p hsa-miR-221-3p hsa-miR-216b-5p hsa-miR-612 hsa-miR-29b-2-5p hsa-miR-1285-3p hsa-miR-1207-3p hsa-miR-597-5p hsa-miR-615-3p hsa-miR-19a-3p hsa-miR-29b-1-5p hsa-miR-1914-3p hsa-miR-1909-3p hsa-miR-186-3p hsa-miR-339-5p

microRNA set: CHMP2A
